regulation of multicellular organism growth
Xenopus tropicalis, Gene Ontology annotations

Any process that modulates the frequency, rate or extent of growth of the body of an organism so that it reaches its usual body size.

Identifier: GO:0040014
Synonyms: regulation of body growth; regulation of body size
Parent terms: is a regulation of developmental growth; is a regulation of multicellular organismal process
Regulates: regulates multicellular organism growth
Aspect: biological process
Evidence codes: IEA electronic annotation

Genes annotated directly (1):
- fto (FTO alpha-ketoglutarate dependent dioxygenase): acts upstream of or within, IEA
